Voalavo gymnocaudus: curated Gene Ontology annotations
Source: UniProt-GOA
Evidence codes: ISS sequence or structural similarity

mitochondrial inner membrane (cellular component, GO:0005743)
- MT-CYB (Cytochrome b): located in, ISS
